Organism: Gallus gallus
Source: Gene Ontology annotations
Aspect: cellular component
Evidence codes: IBA biological aspect of ancestor; IEA electronic annotation; ISS sequence or structural similarity

Genes annotated directly (3):
- HMP19 (HMP19 protein): located in, IEA
- SLC30A5 (solute carrier family 30 member 5): is active in, IBA | located in, IEA; ISS
- SLC30A7 (solute carrier family 30 member 7): is active in, IBA | located in, ISS; IEA

GO term: Golgi cis cisterna membrane
The lipid bilayer surrounding any of the thin, flattened compartments that form the cis portion of the Golgi complex.
Identifier: GO:1990674
Synonyms: cis-Golgi cisterna membrane; Golgi apparatus cis cisterna membrane
Parent terms: is a Golgi cisterna membrane; part of Golgi cis cisterna
